Organism: Homo sapiens
Source: DGIdb

Targets (4):
- AURKA (aurora kinase A): inhibitor; TALC, TTD, TdgClinicalTrial
- AURKB (aurora kinase B): inhibitor; TALC, TTD, TdgClinicalTrial
- KDR (kinase insert domain receptor): TTD, TdgClinicalTrial
- AURKC (aurora kinase C): inhibitor; TALC

Compound: CYC116
